Relations of Homo sapiens LMNTD1 in MSigDB transcription factor motif sets, through Pathway Commons

LMNTD1 has its expression controlled by AR; ESR1; ESRRA; SREBF1.